# Arachidonic acid metabolism

Organism: Drosophila melanogaster
Source: FlyEnrichr library KEGG 2019
Set type: genes taking part in a curated pathway

Genes (17):
CG1492, Gpxl, sPLA2, GstS1, Su(P), CG30503, CG10602, iPLA2-VIA, GXIVsPLA2, p23, CG14507, CG4829, CG17636, Gtpx, CG3009, GIIIspla2, Ggt-1
